GO term: phosphoribosylformylglycinamidine cyclo-ligase activity
Species: Rattus norvegicus
Database: Gene Ontology annotations
Description: Catalysis of the reaction: 2-(formamido)-N(1)-(5-phospho-D-ribosyl)acetamidine + ATP = 5-amino-1-(5-phospho-D-ribosyl)imidazole + ADP + 2 H+ + phosphate.
Identifier: GO:0004641
Parent terms: is a cyclo-ligase activity
Aspect: molecular function
Evidence codes: IBA biological aspect of ancestor; IDA direct assay; IEA electronic annotation; ISO sequence orthology

Genes annotated directly (1):
- Gart (phosphoribosylglycinamide formyltransferase, phosphoribosylglycinamide synthetase, phosphoribosylaminoimidazole synthetase): enables, IDA PMID:3532702; IEA; IBA; ISO
